# GO0008289 lipid binding

Organism: Mus musculus
Source: miEAA, miRWalk GO mature

microRNAs (29):
mmu-let-7b-5p, mmu-miR-101a-3p, mmu-miR-122-5p, mmu-miR-124-3p, mmu-miR-134-5p, mmu-miR-136-5p, mmu-miR-149-5p, mmu-miR-15a-5p, mmu-miR-17-5p, mmu-miR-181a-5p, mmu-miR-181b-5p, mmu-miR-199a-3p, mmu-miR-19b-3p, mmu-miR-223-3p, mmu-miR-24-3p, mmu-miR-26a-5p, mmu-miR-297a-5p, mmu-miR-301b-3p, mmu-miR-30e-5p, mmu-miR-324-3p, mmu-miR-340-5p, mmu-miR-34b-5p, mmu-miR-362-5p, mmu-miR-425-5p, mmu-miR-503-5p,
mmu-miR-541-5p, mmu-miR-758-3p, mmu-miR-7b-5p, mmu-miR-9-5p
